Organism: Mus musculus
Source: miEAA, miRWalk GO mature

microRNAs (3):
- mmu-let-7b-5p
- mmu-miR-9-5p
- mmu-miR-324-3p

microRNA set: GO0042582 azurophil granule
